Organism: Homo sapiens
Source: DSigDB
Evidence: PubChem bioassay activity

Targets (2):
- AR (androgen receptor): Potency 48.9662 uM
- NFE2L2 (NFE2 like bZIP transcription factor 2): Ratio Potency (uM) 50.4574 uM

Compound: RHODAMINE B
